Organism: Saccharomyces cerevisiae
Source: YeastEnrichr library InterPro Domains 2019
Set type: genes whose proteins contain a domain or belong to a family

Genes (16):
KRS1, THS1, HTS1, AIM10, MST1, DIA4, SES1, SLM5, MSK1, MSF1, DPS1, DED81, GRS2, GRS1, MSD1, FRS2

Set: Aminoacyl-tRNA synthetase, class II
